RBM26 (Homo sapiens): relations recorded in MSigDB transcription factor motif sets

RBM26 has its expression controlled by CDC5L; EGR4; GFI1; MAF; MAX; MYC; MYOD1; NKX2-1; PITX2; TCF3; VDR; XBP1; YY1; ZBTB14.